Organism: Homo sapiens
Source: Harmonizome dataset CTD Gene-Chemical Interactions
Set type: chemical
Association: gene-chemical associations by manual literature curation
Measurement: association by literature curation

Genes (14):
CACNA2D1, KYAT1, GABBR2, CACNA1B, CACNA1A, GABBR1, AADAT, TAC1, ABCB1, NOS2, CACNA1D, CACNB3, CACNA2D2, KCNH2

Gene list: gabapentin
Link: http://ctdbase.org/detail.go?type=chem&acc=C040029
